Organism: Mus musculus
Source: Alliance of Genome Resources disease annotations
Evidence codes: IEA electronic annotation; TAS traceable author statement

Associated genes (1):
- Nlrc4 (NLR family, CARD domain containing 4): implicated via orthology, IEA based on NLRC4 (Hsa) | implicated, TAS (Tg(Cd74-Nlrc4*)1Kyas) PMID:25385754

Disease: familial cold autoinflammatory syndrome 4
A familial cold autoinflammatory syndrome that is characterized by episodic high fevers, urticaria-like rash, and arthralgias starting at 2-3 months of age and often induced by cold-exposure that has material basis in autosomal dominant inheritance of heterozygous mutation in the NLRC4 gene on chromosome 2p22.
Identifier: DOID:0090065
Synonyms: FCAS4
Parent terms: is a autosomal dominant disease; is a familial cold autoinflammatory syndrome
